Transcription factor: ZNF555 (zinc finger protein 555)
Species: Homo sapiens
Database: ChEA3 tissue library, upper GI
Content: genes co-expressed with the factor in samples of this tissue

Co-expressed genes (300):
RPL36P2, RAB9A, OTP, CRISP1, RPS17P14, AC000081.2, NLRP14, LRTM2, FDPSP3, RP11-83M16.4, RP11-252O18.3, ANKRD30BP1, HNRNPCL1, ANKRD34C, RP11-35D5.4, PHB1P4, NUTF2P6, RP11-709P2.1, CH17-53B9.2, NIFKP7, EEF1E1-BLOC1S5, CTB-47B8.1, RP1-272E8.1, RP11-407N8.4, PIPOX,
FAM110D, ZNF850, NXF3, HUS1B, RPSAP11, PTH, CBLN4, MTND5P27, RP11-427P5.2, RP11-298A10.1, RP11-249L21.4, ADAMTS8, CTC-360G5.8, PAX6, RP3-466I7.1, RPL7P44, SLC5A4P1, TBC1D3D, CCL3P1, ADSS1, MPP2, AL596220.1, SULT6B1, LCA5L, SHISAL2B,
RP11-397E7.1, RP11-368M16.3, AC022182.2, ZBTB25, ACTR3B, TAS2R63P, ULK4P1, GOLGA8T, N4BP2, RP11-264F23.1, CYYR1, RP11-106M7.4, TTI2, MISO1, RP11-462B18.1, WLS, IGF1, STK10, ZPBP, CATSPER2P1, TMEM50A, P3H4, ZNF813, RPL13AP3, PRPH2,
ZDHHC4, PPIC, EPOR, BTF3P10, RP1L1, SLC8A2, ZNF3, RP11-355K23B.1, MRPS14, OLAH, RFTN2, C5orf24, SNAI2, KCNH3, MAGI2, PLXDC1, CR769776.3, CR848007.5, RP11-434D2.9, GUCA1A, DCST1, P2RY11, FKRP, RPL13AP17, CYP7B1,
USP13, RPL14, RORB, OSTCP1, CLEC7A, MTND1P10, POU5F1, ZNF575, RP11-1099M24.8, MRLN, FDXACB1, FCRL1, TMC2, CHRNB1, FER, NHLRC2, XTBD1, CTXND1, RPL15P2, FRMPD1, CR2, MAGIX, LRFN5, KCNK15, ASCC1,
SH2D3A, RP5-961K14.2, AK3, HP, C4orf36, RP11-436H11.1, SLC26A10P, PCSK7, GAPDHP40, SPART, PHC1P1, TMEM89, MCF2L2, RNF135, FAM43A, ASB11, TMEM60, C11orf71, POFUT3, MND1, C2orf81, AC092881.1, ZNF586, GTPBP10, ZNF347,
NHSL2, ZFAND4, PDGFD, SMO, SMIM15, WDR36, RP11-267J23.1, DNAJB7, TBCA, TAFA1, GTF2F2, RPL24P7, RPL21P11, RPL13AP6, CCDC77, CDADC1, TMSB4XP2, KAZALD1, ABHD18, EXOC5P1, WTIP, SLC35D4, RP11-6L6.2, SOCS5, ARSG,
C1DP1, RP11-562I5.1, AC011043.1, AC026248.1, FAM120AOS, SLC38A3, EXOSC9, CDH7, ZNF431, NBPF20, GNL1, OR7E59P, SOS1, FAM181A, AC007325.4, GEMIN7, GLUD1P2, FAM229B, NXNL2, TRMT61A, SH3BGR, GTSF1, HOXC6, ATP5MJ, UBLCP1,
ZNF542P, CTC-451P13.1, ESYT3, MCMDC2, ZCRB1, RP11-570G20.1, MTCO1P15, MAP3K12, RPS4XP18, TLR7, TUT1, ZNF321P, PARP15, HIRIP3, RP11-648O15.1, TMEM119, POU6F1, MRPS5, IL12B, DELEC1, RPL9P2, MYBL1, TCF7L1, KCNMB4, DOC2A,
MRE11, RPS23, AC006445.7, SPATA1, PPIEL, VTI1A, NFATC3, ADH6, RTL8C, AQP7, ACTL11P, HMGB1P4, HELB, METAP1D, RALGPS2, DTD2, ZNF711, RPS20P4, RPL18, RPL18AP3, SKA2, AC027612.6, FRA10AC1, CASP16P, METTL21A,
FAM153B, CFAP119, DGCR6, CNTNAP3B, ITK, ASB4, ELF2, RP11-619A10.1, ZNF814, NETO1, ACBD6, MOG, FAM174A, RBM34, BDH2, SLC13A4, BCORL1, CEACAM19, TMLHE, LRRC24, SMU1, HCST, ZNF43, ZNF880, CYP2W1,
C2CD4C, ADH4, FKBP3, RRN3P1, ZMAT3, CTD-2073O6.1, RPS9, SLC16A5, RIMKLA, DDX55, HDIP1, THOC1, CHCHD1, QKI, RP4-796I17.5, HNRNPA1L3, MKKS, ANKRD20A19P, RPL10A, FAM74A4, CRYBB2P1, CAMK2D, ZNF780A, ZNF84, RP11-512F24.1
